Set: Parathyroid Hyperplasia
Species: Homo sapiens
Database: Harmonizome dataset DisGeNET Gene-Disease Associations
Description: Hyperplasia of the parathyroid gland. (Human Phenotype Ontology, HP_0008208)
Link: https://www.disgenet.org/browser/0/1/0/C0271844
Set type: disease
Association: gene-disease associations curated from genetic association studies
Measurement: genetic association by data aggregation from genome-wide association and other genetic association studies

Genes (36):
- ADAM17 (ADAM metallopeptidase domain 17)
- ARR3 (arrestin 3)
- CASR (calcium sensing receptor)
- CCND1 (cyclin D1)
- CDC73 (cell division cycle 73)
- CDKN1A (cyclin dependent kinase inhibitor 1A)
- CDKN1B (cyclin dependent kinase inhibitor 1B)
- CDKN2B (cyclin dependent kinase inhibitor 2B)
- CDKN2C (cyclin dependent kinase inhibitor 2C)
- CEBPB (CCAAT enhancer binding protein beta)
- CHGA (chromogranin A)
- CXADR (CXADR cell adhesion molecule)
- DBH (dopamine beta-hydroxylase)
- EGF (epidermal growth factor)
- EGFR (epidermal growth factor receptor)
- FGF23 (fibroblast growth factor 23)
- KL (klotho)
- LEP (leptin)
- MCAT (malonyl-CoA-acyl carrier protein transacylase)
- MCPH1 (microcephalin 1)
- MEN1 (menin 1)
- NPS (neuropeptide S)
- NR1I3 (nuclear receptor subfamily 1 group I member 3)
- PPP2R1B (protein phosphatase 2 scaffold subunit Abeta)
- PRKAR1A (protein kinase cAMP-dependent type I regulatory subunit alpha)
- PTGS2 (prostaglandin-endoperoxide synthase 2)
- PTH (parathyroid hormone)
- PTHLH (parathyroid hormone like hormone)
- RET (ret proto-oncogene)
- SLC16A1 (solute carrier family 16 member 1)
- SPG7 (SPG7 matrix AAA peptidase subunit, paraplegin)
- TGFA (transforming growth factor alpha)
- TNFSF10 (TNF superfamily member 10)
- TPO (thyroid peroxidase)
- TRIM13 (tripartite motif containing 13)
- VDR (vitamin D receptor)
